Organism: Homo sapiens
Source: miEAA, NPInter mature

microRNAs (1):
hsa-miR-140-3p

microRNA set: NONHSAG054135
